# abnormal noradrenergic chromaffin cell morphology

Organism: Mus musculus
Source: Mouse Genome Informatics, Mammalian Phenotype annotations of single-gene genotypes

any structural anomaly of the neuroendocrine cells of the medulla of the adrenal gland that are innervated by the splanchnic nerve and that are responsible for norepinephrine secretion

Genes whose perturbation gives this phenotype (1):
- Vgf (VGF nerve growth factor inducible): Vgf<tm1Vlcg>/Vgf<tm1Vlcg> PMID:24497580

Identifier: MP:0008506
Parent terms: is a abnormal adrenal chromaffin cell morphology
